Organism: Schizosaccharomyces pombe
Source: PomBase single-locus phenotype annotations

Genes whose perturbation gives this phenotype (1):
- rng2 (IQ motif containing GTPase activating protein): rng2delta (deletion, microscopy) PMID:9635188; rng2delta (deletion, microscopy) PMID:19713940; rng2-N(1-803) (partial_amino_acid_deletion, Not assayed or wild type, microscopy) PMID:19713940; 2 more

Phenotype: medial F-actin spot present
A physical cellular phenotype observed in the vegetative growth phase of the life cycle in which F-actin forms a large spot in the medial region of the cell, instead of assembling into a contractile ring.
Identifier: FYPO:0006304
Synonyms: actomyosin contractile ring absent, with medial F-actin spot present; medial F-actin spot present during vegetative growth
Parent terms: is a actomyosin contractile ring absent; is a abnormal actin cytoskeleton during vegetative growth
